Organism: Danio rerio
Source: Gene Ontology annotations
Aspect: molecular function
Evidence codes: IEA electronic annotation

Genes annotated directly: enables, IEA (4):
chs1, chs3, chs4, im:7140096

GO term: chitin synthase activity
Catalysis of the reaction: UDP-N-acetyl-D-glucosamine + [->4)-N-acetyl-beta-D-glucosaminyl-(1-](n) = UDP + [->4)-N-acetyl-beta-D-glucosaminyl-(1-](n+1).
Identifier: GO:0004100
Parent terms: is a acetylglucosaminyltransferase activity
